Organism: Homo sapiens
Source: ChEA3 tissue library, all tissues
Content: genes co-expressed with the factor in samples of this tissue

Co-expressed genes (300):
QSOX1, DCN, BDKRB2, LTBP4, MRGPRF, GDF10, FBLN1, EMILIN1, PODN, FOXF1, C1R, MFAP4, ADGRA2, CD248, ITGA8, CYGB, EPAS1, KANK2, MMP2, C1S, CYBRD1, EFEMP2, PAMR1, PDGFRB, RECK,
SVEP1, NBL1, CCDC80, CHRM2, SOD3, ADH1B, LPAR1, MXRA8, ADAM33, TBX2, TRAM2, COL6A3, MYLK, CCL11, PLPP3, TIMP2, EHD2, CREB3L1, JCAD, WFDC1, VASN, IGFBP4, TWSG1, COL6A1, LAMA2,
ADAMTS8, TRPA1, TMEM119, ADGRD1, EXT1, IGFBP5, LAMA4, CCDC68, PRDM6, FBLN5, MYL9, FBLN2, TBX4, NID2, LOXL1, PCDH18, RPS6KA2, ATP11A, DDR2, ANGPTL2, PXDN, PDE5A, IRAG1, PARVA, HEG1,
SCARF2, PCDHGA12, LBH, COL14A1, PDGFRA, LAMB1, FSTL1, SH3PXD2A, OSR2, GAS6, COL6A2, SCN7A, LTBP2, FMOD, PTK7, DKK3, EPB41L2, BDKRB1, FOXL1, PCOLCE, CCKAR, COLEC10, KIRREL1, TBC1D2B, CAVIN1,
EVC, PLEKHH2, SLIT3, TNFRSF11B, TWIST2, MRC2, NID1, LAMC1, PRSS12, OLFML1, GIPC2, CDH11, SORBS3, HGF, LRRC32, HSPB6, GRK5, GREM1, CLMP, NFIX, TGFB1I1, TSPAN9, TPM4, FAT4, ADAMTS2,
TPM2, LRRC17, COL16A1, ARHGEF17, PCDHGB5, TMTC1, SERPING1, FBN1, LRRN4CL, IGFBP6, SERPINH1, CCBE1, PLAT, ITGA1, PIEZO2, SYDE1, RASL12, BGN, COL3A1, CDC42EP5, SNX33, ZCCHC24, LRP1, CD81, ADAMTS1,
GNA11, IL1R1, TNS2, PCDHGA4, CTSK, PRELP, LTBP1, COL21A1, ACTG2, CYB5R3, TBX5, B3GNT9, COL1A1, IGFBP7, RRAS, ZBTB47, DLC1, NFATC4, TGM2, P3H2, H6PD, ABCA8, ANTXR1, TNS1, CLDN18,
C7, TMEM176A, INMT, FIBIN, OSR1, TP53I11, ISLR, SELENOM, WNT2, PALLD, COL6A6, NDST1, COL12A1, OGN, CEMIP, TRIOBP, MFGE8, THSD4, TRAM1, NPR2, WNT5B, IL6ST, RCN3, LRP10, MATN2,
CPZ, ECM1, ADAMTS7, PDZRN3, NYNRIN, PGM5, ZC3H7B, IRS1, MMP14, ATP8B2, KANK4, TEAD3, ABL1, SSC5D, CSF1, MVP, TAGLN, P4HA2, A2M, PMP22, OLFML3, COPZ2, GALNT5, ARHGAP28, MARVELD1,
CKAP4, COL5A1, SLC39A13, ATOH8, LAMB2, ZNF469, RBMS2, FOXF2, OSMR, FAM20C, FZD1, NDNF, WT1, ROS1, TGFBR2, THY1, GLIS2, SH3RF3, RBPMS, C1QTNF5, EVA1B, COL5A2, RP11-844P9.2, SRPX, RIPOR3,
BDNF, MGAT4B, STOM, MYO1C, MECOM, FGFR1, CD151, LOX, TNS3, NIBAN2, LOXL2, SPARC, RRBP1, SMPD1, VEGFC, DAB2, COLEC12, MYO1D, DENND2B, STAB2, BNC2, RHBDF1, LAYN, UPK3B, ADGRF5,
SMTN, ACVRL1, SLC2A10, ATP2B4, LIMS2, ABI3BP, GPC1, SDF4, VSTM4, BMP1, SLC12A4, COL1A2, PRRX2, PDLIM2, ADM, DMBT1, CAPN5, PTPN21, PTGIS, HTRA3, CNOT12, PHLDB1, POFUT2, BNC1, FBLIM1

Transcription factor: TCF21 (transcription factor 21)
